mature natural killer cell chemotaxis
Homo sapiens, Harmonizome dataset GO Biological Process Annotations 2015

The directed movement of a mature natural killer cell guided by a specific chemical concentration gradient. Movement may be towards a higher concentration (positive chemotaxis) or towards a lower concentration (negative chemotaxis). A mature natural killer cell is a natural killer cell that is developmentally mature and expresses a variety of inhibitory and activating receptors that recognize MHC class and other stress related molecules. (Gene Ontology, GO_0035782)

Link: http://amigo.geneontology.org/amigo/term/GO:0035782
Set type: biological process

Genes (1):
- XCL1 (X-C motif chemokine ligand 1)
